Organism: Drosophila melanogaster
Source: Alliance of Genome Resources curated wild-type expression

Genes expressed here (1):
- exex (extra-extra): (third instar larval stage, in situ reporter) PMID:27168166

Structure: larval DO3 motor neuron
Motor neuron that innervates the dorsal oblique muscle 3 (muscle 11). There are muscles referred to as dorsal oblique 3 in segments T1 to A7 (Bate, 1993).
Identifier: FBbt:00011548
Synonyms: MN-DO3; MN11-Ib
Parent terms: is a type Ib motor neuron; is a larval internal muscle motor neuron
